egg-laying behavior
Macaca mulatta, Gene Ontology annotations

A reproductive behavior that results in the deposition of eggs (either fertilized or not) upon a surface or into a medium such as water.

Identifier: GO:0018991
Synonyms: oviposition
Parent terms: is a reproductive behavior
Aspect: biological process
Evidence codes: IEA electronic annotation

Genes annotated directly (1):
- A0A1D5RJ78: involved in, IEA
